Organism: Schizosaccharomyces pombe
Source: PomBase single-locus phenotype annotations

Genes whose perturbation gives this phenotype (1):
- klp5 (kinesin-8 family plus-end directed microtubule motor Klp5): klp5delta (deletion, microscopy) PMID:12426374

Phenotype: normal mitotic centromeric sister chromatid cohesion
A cellular process phenotype in which cohesion between centromeres of sister chromatids is normal (i.e. indistinguishable from wild type).
Identifier: FYPO:0007198
Synonyms: normal mitotic centromeric sister chromatid cohesion during vegetative growth; normal mitotic chromosome cohesion at centromere; normal mitotic sister chromatid cohesion at centromere; normal sister chromatid cohesion at centromere during mitosis
Parent terms: is a normal cellular process during vegetative growth
